PMC2820592-NIHMS144142-supplement-8.xls-LMS SAM 1-GENES HIGHLY EXPRESSED IN GROUP I Muscle-Enriched LMS TP63
Homo sapiens, Enrichr library Rummagene transcription factors

Study: PMC2820592
Set type: gene sets mined from supplementary tables of open-access papers
Resource: https://rummagene.com/

Genes (229):
ABCB10, ABHD5, ACTG2, ACVR1, ADAMTS1, ADH5, AIDA, AKAP6, AKT3, ALCAM, ALDH1B1, ALDH3A2, ANP32E, API5, ARHGAP5, ARID4B, ARL8B, ATAD2, ATL1, ATP9A, BARD1, BCKDHA, BCOR, BMPR1A, CAB39,
CALD1, CAMSAP2, CASQ2, CAV1, CAV2, CCDC171, CCDC50, CD46, CDC42EP3, CDC50A, CEP55, CFL2, CKAP2, CLDN1, CLIC4, COBLL1, CPEB4, CRBN, CREBRF, CRYAB, CTPS1, DCUN1D4, DDAH1, DDX24, DDX5,
DMD, DMXL2, DOCK5, DPYSL3, DTNA, DYNLT3, EDIL3, ENAH, ENTPD1, ESYT2, EZH2, FABP3, FAM111A, FAM20B, FBXO30, FERMT2, FILIP1L, FNBP1, FNIP2, FYCO1, FZD6, G3BP2, GBE1, GJC1, GNAQ,
GNG12, GPATCH2L, GPNMB, GTF2A1L, H2AZ2, HBS1L, HIF1A, ID1, IGF1R, INSIG2, ITPR1, JADE1, KAT2B, KDR, KIF5B, KLHL5, KPNA1, LAMA3, LAMC1, LDAF1, LMNA, LNPEP, LPL, LPP, LYPLA2,
MAGI1, MAN1A2, MAP1B, MAP4K5, MAPK1IP1L, MAPRE1, MBNL1, MBNL2, MEF2A, MOSPD2, MRPS6, MSRB3, MTAP, MXI1, MYBL1, MYLK, NAA30, NAA50, NAB1, NCKAP1, NEXN, NIBAN1, NID1, NNT, NPTN,
NUFIP2, NUSAP1, OGFRL1, OSBPL11, OSMR, OXCT1, OXR1, OXSR1, PALM2AKAP2, PALMD, PAWR, PAXBP1, PBRM1, PCDH7, PCLAF, PDE4D, PDE5A, PDK3, PDLIM5, PELO, PHLDB2, PJA2, PLCB4, PLEKHF2, PLG,
PNISR, POT1, PPP1R12A, PPP1R12B, PPP1R3B, PRDX3, PRICKLE2, PRKAA1, PRKAB2, PRKAG2, PRKD1, PRSS23, PRUNE2, PTBP2, RAB23, RAB27A, RAB5B, RAI14, RAP1A, RBBP8, REEP1, RFC4, RICTOR, RNF14, RNF38,
ROCK1, RPS6KA3, RRN3, RRN3P2, SCN2B, SEMA3C, SETD7, SIPA1L1, SLAIN2, SLC12A9, SLC16A1, SLC35D1, SLMAP, SMAD4, SNAP29, SORBS1, SORBS2, SORT1, SPAG9, SPIN4, SPOPL, SRSF5, SSBP2, STK38L, STMN1,
STXBP3, SUPT16H, SYNC, SYNJ2BP, SYNM, SYTL2, TACC1, TANK, TCIM, TMEM106C, TMEM47, TNC, TOR1AIP1, TPM1, TRAF5, TRAK2, TRDMT1, TRIM33, TTLL7, UBA2, UBR1, UBR7, USP1, USP9Y, VGLL3,
YWHAH, ZBTB38, ZNF644, ZYG11B
